Organism: Gallus gallus
Source: Gene Ontology annotations
Aspect: molecular function
Evidence codes: IDA direct assay; IEA electronic annotation; ISS sequence or structural similarity

Genes annotated directly (4):
- AGRN (agrin): enables, IDA PMID:12773545
- IMPG1 (interphotoreceptor matrix proteoglycan 1): enables, IDA PMID:18786170
- PTN (pleiotrophin): enables, ISS
- PTPRS (protein tyrosine phosphatase, receptor type S): enables, IEA

GO term: chondroitin sulfate binding
Binding to chondroitin sulfate, a glycosaminoglycan made up of two alternating monosaccharides: D-glucuronic acid (GlcA) and N-acetyl-D-galactosamine (GalNAc).
Identifier: GO:0035374
Parent terms: is a glycosaminoglycan binding; is a sulfur compound binding
